Cardiomyopathy, Hypertrophic
Homo sapiens, Harmonizome dataset HuGE Navigator Gene-Phenotype Associations

Set type: phenotype
Association: gene-phenotype associations by automated GWAS curation
Measurement: genetic association by text-mining

Genes (86):
DDX39B NRAS PRKAG2 TTN SGCD NFKBIL1 RAF1 MYH7 NPPB LAMP2 AGTR1 KCNE3 TPM1 NPPA ISL1 ITGB1BP2 HTR2A ESR2 ANKRD1 TNNT2 FHOD3 KCNE1 PLN MEF2A KCNE5
KRAS CMA1 MYL2 KCNE4 NOS3 SHOC2 LDB3 SOS1 ACTC1 ACE SLC6A4 MYOZ2 CAVIN4 MICB TRIM54 VEGFA PLA2G7 ESR1 MEF2C IRX4 JPH2 MYH6 TNNC1 MYL3 MAP2K2
KLF10 CYP19A1 HIF1A HRAS MAP2K1 MYBPC3 RETN VCL TRIM55 AR ACE2 PTPN1 EDN2 FHL1 HLA-DPB1 CYP11B2 GLA MMP3 KCNE2 PTPN11 ACTN2 DES TCAP CBL TNNI3
FKTN CSRP3 TRIM63 AGTR2 MYOCD PPARGC1A BOP MT-TV BRAF SLC3A1 AGT
